Organism: Aspergillus nidulans FGSC A4
Source: Gene Ontology annotations
Aspect: molecular function
Evidence codes: EXP inferred from experiment; IBA biological aspect of ancestor; IEA electronic annotation

Genes annotated directly (2):
- ANIA_00517 (uncharacterized protein): enables, IBA; IEA
- chiA: enables, EXP PMID:18420434; IEA

Genes annotated directly: enables, IEA (20):
- ANIA_00221 (glycoside hydrolase family 18 protein)
- ANIA_08481 (uncharacterized protein)
- chiB
- ANIA_00509 (uncharacterized protein)
- ANIA_03053 (protein crhD)
- ANIA_11059 (uncharacterized protein)
- ANIA_05454 (glycoside hydrolase family 18 protein)
- ANIA_07613 (uncharacterized protein)
- ANIA_00541 (uncharacterized protein)
- ANIA_11233 (uncharacterized protein)
- ANIA_00933 (protein crhC)
- ANIA_00549 (uncharacterized protein)
- ANIA_09390 (protein chiC)
- ANIA_05077 (uncharacterized protein)
- ANIA_06948 (protein crhE)
- ANIA_00299 (glycoside hydrolase family 18 protein)
- utr2 (chitin transglycosylase crhB)
- ANIA_03914 (protein crhA)
- ANIA_10838 (uncharacterized protein)
- ANIA_10502 (uncharacterized protein)

GO term: endochitinase activity
Catalysis of the hydrolysis of nonterminal (1->4)-beta linkages of N-acetyl-D-glucosamine (GlcNAc) polymers of chitin and chitodextrins. Typically, endochitinases cleave randomly within the chitin chain.
Identifier: GO:0008843
Synonyms: 1,4-beta-poly-N-acetylglucosaminidase; chitinase; chitodextrinase; poly-beta-glucosaminidase
Parent terms: is a chitinase activity
